Organism: Caenorhabditis elegans
Source: WormBase anatomy annotations

Genes expressed here (4):
- hlh-1 (Myoblast determination protein 1 homolog): WBPaper00002044
- fkh-2 (Forkhead box protein fkh-2): WBPaper00004461
- pha-1 (F-box domain-containing protein;FTH domain-containing protein): WBPaper00002047
- pes-1 (Forkhead box protein pes-1): WBPaper00001926

Structure: Dppap
Embryonic cell of pedigree Dppap.
Identifier: WBbt:0005989
Parent terms: is a body wall muscle cell from D lineage; is a embryonic cell; is a DLR muscle
